Harel-Yoon syndrome
Drosophila melanogaster, Alliance of Genome Resources disease annotations

A syndrome that is characterized by delayed psychomotor development, intellectual disability, truncal hypotonia, spasticity, and peripheral neuropathy and that has material basis in heterozygous mutation in the ATAD3A gene on chromosome 1p36.

Identifier: DOID:0081395
Synonyms: HAYOS; Ocular anomalies-axonal neuropathy-developmental delay syndrome
Parent terms: is a autosomal dominant disease; is a autosomal recessive disease; is a intellectual disability; is a syndrome; is a peripheral nervous system disease; is a Neurodevelopmental Disorders; is a Psychomotor Disorders
Evidence codes: IEA electronic annotation

Associated genes (1):
- bor (belphegor): implicated, CEA (PBac{PB}bor<c05496>|Df(3R)Exel7329) PMID:27640307; CEC (PBac{UAS-bor.R534W}unspecified) PMID:27640307; CEC (PBac{PB}bor<c05496>|TI{2A-GAL4}bor<T2A-Gal4>|PBac{UAS-bor.R3) PMID:33845882; 6 more | implicated via orthology, IEA based on ATAD3A (Hsa)
